ectodermal placode development
Xenopus laevis, Gene Ontology annotations

The progression of an ectodermal placode over time from its initial formation until its mature state. An ectodermal placode is a thickening of the ectoderm that is the primordium of many structures derived from the ectoderm.

Identifier: GO:0071696
Parent terms: is a anatomical structure development
Child terms with annotated genes: ectodermal placode morphogenesis (6)
Aspect: biological process
Evidence codes: IMP mutant phenotype

Genes annotated directly (2):
- irx1.L (iroquois homeobox 1 L homeolog): acts upstream of or within, IMP PMID:30529252
- six1.L (SIX homeobox 1 L homeolog): acts upstream of or within, IMP PMID:30529252

Further genes annotated to more specific terms (6):
- edil3.L (EGF like repeats and discoidin domains 3 L homeolog)
- ripply3.S (ripply transcriptional repressor 3 S homeolog)
- sox9.L (SRY-box 9 L homeolog)
- sox9.S (SRY-box 9 S homeolog)
- tbx1.L (T-box 1 L homeolog)
- tbx1.S (T-box 1 S homeolog)
